Organism: Mus musculus
Source: DIANA-TarBase v9

Targets supported by HITS-CLIP (2):
Atg2b, Fabp3

microRNA: mmu-miR-1247-5p
